Organism: Danio rerio
Source: FishEnrichr library GO Biological Process GeneRIF Predicted zscore
Set type: genes predicted for the term from their co-expression with genes already linked to it

Genes (126):
actl6a ajuba akap12b alcamb amotl2a apela arf1 asb11 bmp2b cad carm1 ccnd1 ccne1 cdc25b cdt1 cdx4 cers2b chd7 crabp2b ctcf ctnna1 cyp26a1 ddx27 ddx39ab ddx46
dhfr dkc1 dld dtl dvl2 efnb2b eftud2 eif4ebp3l elavl1a ephb4b esco2 etv4 ezh2 fbl fgf3 fgfr1a foxa3 foxh1 foxi1 fzd7a gar1 gata6 gpc4 gsc gspt1l
hcfc1a hdac1 her1 her7 hes3 hes6 hspb1 id1 igf2bp1 irx7 ism1 kri1 lama1 lamb1a lft1 metap2b msgn1 mych myf5 ncaph nog1 nolc1 nom1 nop10 nucleolin
nusap1 otx2a panx1a pcna pes1 pip5k1aa plrg1 prim1 prpf8 rac1a racgap1 rad21a rap1aa rarab ror2 ruvbl2 ryk sae1 sall4 selenoh sfrp1a slc16a1b slc43a1a smad5 smarca4a
smarcc1a smo snai1a snu13b sox11b sox19a sox3 sp5l ssrp1a stm tbx16 tbxta tdgf1 tp53 ttk uhrf1 utp25 vangl2 vox vrtn wee1 wls wnt5b wnt8a yap1
ybx1

Gene list: neural plate development (GO:0001840)
